carbohydrate phosphorylation (GO:0046835)
Drosophila melanogaster, FlyEnrichr library GO Biological Process GeneRIF Predicted zscore

Set type: genes predicted for the term from their co-expression with genes already linked to it

Genes (71):
- Afti (Aftiphilin)
- AGO1 (Argonaute-1)
- Atg1 (Autophagy-related 1)
- Bruce (BIR repeat containing ubiquitin-conjugating enzyme)
- bun (bunched)
- CHES-1-like (Checkpoint suppressor 1-like)
- chn (charlatan)
- cpo (couch potato)
- CrebA (Cyclic-AMP response element binding protein A)
- Crtc (CREB-regulated transcription coactivator)
- da (daughterless)
- dally (division abnormally delayed)
- DCP2 (Decapping protein 2)
- dlg1 (discs large 1)
- Dys (Dystrophin)
- EcR (Ecdysone receptor)
- Eip75B (Ecdysone-induced protein 75B)
- elav (embryonic lethal abnormal vision)
- ewg (erect wing)
- Fak (Focal adhesion kinase)
- fs(1)h (female sterile (1) homeotic)
- fwd (four wheel drive)
- gcm (glial cells missing)
- Gprk2 (G protein-coupled receptor kinase 2)
- Gug (Grunge)
- HDAC4 (Histone deacetylase 4)
- hid (head involution defective)
- Hr3 (Hormone receptor 3)
- inaE (inactivation no afterpotential E)
- JIL-1 (JIL-1 kinase)
- jing (jing)
- jvl (javelin-like)
- klar (klarsicht)
- lilli (lilliputian)
- lmd (lame duck)
- Met (Methoprene-tolerant)
- Mkp3 (Mitogen-activated protein kinase phosphatase 3)
- Mrtf (Myocardin-related transcription factor)
- Nf1 (Neurofibromin 1)
- nmo (nemo)
- Nrg (Neuroglian)
- par-1 (par-1)
- Pcf11 (Pcf11 cleavage and polyadenylation factor subunit)
- PDZ-GEF (PDZ domain-containing guanine nucleotide exchange factor)
- Ptp10D (Protein tyrosine phosphatase 10D)
- Ptp4E (Protein tyrosine phosphatase 4E)
- pum (pumilio)
- Rac2 (Rac2)
- Rbfox1 (RNA-binding Fox protein 1)
- rg (rugose)
- RhoGAPp190 (Rho GTPase activating protein p190)
- rno (rhinoceros)
- S (Star)
- S6kII (Ribosomal protein S6 kinase II)
- Sema1a (Semaphorin 1a)
- shn (schnurri)
- sick (sickie)
- skd (skuld)
- Slik (Sterile20-like kinase)
- Snoo (Sno oncogene)
- spen (split ends)
- stx (stuxnet)
- TBPH (TAR DNA-binding protein-43 homolog)
- Ten-a (Tenascin accessory)
- Tnks (tankyrase)
- ttk (tramtrack)
- Ubr3 (Ubr3 ubiquitin ligase)
- vn (vein)
- Wdr62 (WD repeat domain 62)
- wnd (wallenda)
- wts (warts)
